Organism: Rattus norvegicus
Source: miEAA, miRWalk Pathways mature

microRNAs (3):
- rno-miR-24-3p
- rno-miR-290
- rno-miR-328a-3p

microRNA set: P00003 Alzheimer disease amyloid secretase pathway
